# Cranioectodermal dysplasia

Organism: Homo sapiens
Source: Enrichr library Rare Diseases AutoRIF Gene Lists
Set type: genes associated with a disease
Resource: https://amp.pharm.mssm.edu/geneshot/

Genes (26):
DHX35, DPH1, DYNC2H1, EVC, EVC2, FRY, FTO, FUZ, HOXD1, IFT122, IFT140, IFT172, IFT43, IFT52, IFT54, IFT80, LBR, OSR1, PKHD1, SCN1A, SOX9, SPAG17, TEKT1, TULP4, WDR19,
WDR35
